Disease: Tubular Aggregate Myopathies
Species: Rattus norvegicus
Database: Rat Genome Database disease ontology annotations
Identifier: DOID:9002092
Synonyms: myopathy with tubular aggregates; TAM; tubular aggregate myopathy
Parent terms: is a myopathy
Child terms with annotated genes: tubular aggregate myopathy 1 (4); tubular aggregate myopathy 2 (1)
Evidence codes: ISO sequence orthology

Genes annotated directly (5):
- Casq1 (calsequestrin 1): ISO from ClinVar PMID:25741868
- Dpagt1 (dolichyl-phosphate N-acetylglucosaminephosphotransferase 1): ISO from ClinVar PMID:25741868
- Ggps1 (geranylgeranyl diphosphate synthase 1): ISO from ClinVar PMID:25741868
- Orai1 (ORAI calcium release-activated calcium modulator 1): ISO from ClinVar PMID:25741868
- Stim1 (stromal interaction molecule 1): ISO from ClinVar PMID:17576681

Further genes annotated to more specific terms (3):
- Dnm2 (dynamin 2)
- Myf6 (myogenic factor 6)
- Ttn (titin)
